GO term: structural molecule activity
Species: Candida dubliniensis CD36
Database: Gene Ontology annotations
Description: The action of a molecule that contributes to the structural integrity of a complex.
Identifier: GO:0005198
Parent terms: is a molecular_function
Child terms with annotated genes: structural constituent of ribosome (43); structural constituent of cytoskeleton (1); structural constituent of nuclear pore (1); structural constituent of chromatin (12)
Aspect: molecular function
Evidence codes: IEA electronic annotation

Genes annotated directly: enables, IEA (8):
SEC26, CD36_81600, CHC1, SEH1, SEC27, CD36_50120, SEC21, CLC1

Further genes annotated to more specific terms (57):
CD36_03380, CD36_03940, CD36_04570, CD36_06060, CD36_06440, CD36_25590, CD36_50350, CSE4, HHF1, HHF22, HHO1, HHT1, HHT2, HHT21, HTA1, HTA2, HTA3, HTB1, NUP82, RPL10, RPL10A, RPL11, RPL12, RPL13, RPL14,
RPL16A, RPL18, RPL19A, RPL20B, RPL21A, RPL23A, RPL25, RPL27A, RPL28, RPL3, RPL32, RPL35, RPL38, RPL40B, RPL42, RPL43A, RPL4B, RPL5, RPS1, RPS14B, RPS15, RPS16A, RPS17B, RPS18, RPS20,
RPS24, RPS26A, RPS30, RPS4A, RPS7A, TUB1, UBI3
